Gene set: PMC2840217__F6
Species: Homo sapiens
Database: Harmonizome dataset PFOCR Pathway Figure Associations 2024
Description: Antioxidant and phase II detoxifying enzyme genes in response to MG132 (A), methylmercury (MeHg, B), and cadmium (Cd, C) in MEF cells (Pathway Figure Optical Character Recognition, )
Study: PMC2840217
Link: https://pfocr.wikipathways.org/figures/PMC2840217__F6.html
Set type: pathway
Association: protein-pathway associations extracted from figures in published literature
Measurement: association by literature curation

Genes (19):
AIP, BATF, CAT, EPHA1, FOS, GAMT, GATA1, GCK, GPT, GSS, H1-2, IL4, JUN, KEAP1, MAF, MAK, MAL, NIN, SOD1
